Organism: Rattus norvegicus
Source: Gene Ontology annotations
Aspect: biological process
Evidence codes: IBA biological aspect of ancestor; IEA electronic annotation; ISO sequence orthology

Genes annotated directly (4):
- Otud7a (OTU deubiquitinase 7A): involved in, IBA
- Usp28 (ubiquitin specific peptidase 28): involved in, ISO
- Usp9x (ubiquitin specific peptidase 9, X-linked): involved in, IEA; ISO
- Zranb1 (zinc finger RANBP2-type containing 1): involved in, IBA; IEA; ISO

GO term: protein deubiquitination involved in ubiquitin-dependent protein catabolic process
The removal of one or more ubiquitin groups from a protein as part of a process of ubiquitin-dependent protein catabolism.
Identifier: GO:0071947
Parent terms: is a protein deubiquitination; part of ubiquitin-dependent protein catabolic process
